Organism: Homo sapiens
Source: Gene Ontology annotations
Aspect: biological process
Evidence codes: IDA direct assay; IEA electronic annotation; IMP mutant phenotype

Genes annotated directly (10):
- HSPA1B (heat shock protein family A (Hsp70) member 1B): involved in, IDA PMID:15603737; IDA PMID:21231916; IEA
- DNAJB2 (DnaJ heat shock protein family (Hsp40) member B2): involved in, IDA PMID:15936278; IMP PMID:20889486; IDA PMID:21231916; IEA
- DNAJB8 (DnaJ heat shock protein family (Hsp40) member B8): involved in, IDA PMID:21231916; IEA
- HSPA2 (heat shock protein family A (Hsp70) member 2): involved in, IDA PMID:21231916
- HSPA1A (heat shock protein family A (Hsp70) member 1A): involved in, IDA PMID:15603737; IDA PMID:21231916; IEA
- DNAJB1 (DnaJ heat shock protein family (Hsp40) member B1): involved in, IDA PMID:21231916
- SACS (sacsin molecular chaperone): involved in, IMP PMID:19208651
- DNAJB3P (DnaJ heat shock protein family (Hsp40) member B3, pseudogene): involved in, IEA
- DNAJA4 (DnaJ heat shock protein family (Hsp40) member A4): involved in, IDA PMID:21231916
- DNAJB6 (DnaJ heat shock protein family (Hsp40) member B6): involved in, IMP PMID:20889486; IDA PMID:21231916

Further genes annotated to more specific terms (3):
MIR219A1, IFNB1, SORL1

GO term: negative regulation of inclusion body assembly
Any process that decreases the rate, frequency, or extent of inclusion body assembly. Inclusion body assembly is the aggregation, arrangement and bonding together of a set of components to form an inclusion body.
Identifier: GO:0090084
Parent terms: is a negative regulation of cellular component organization; is a regulation of inclusion body assembly
Regulates: negatively regulates inclusion body assembly
Child terms with annotated genes: negative regulation of Lewy body formation (1); negative regulation of neurofibrillary tangle assembly (2)
